# mitotic cytokinesis checkpoint signaling

Organism: Macaca mulatta
Source: Gene Ontology annotations
Aspect: biological process
Evidence codes: IBA biological aspect of ancestor; IEA electronic annotation

A signaling process that contributes to a mitotic cell cycle checkpoint that detects a defect in cytokinesis and prevents further rounds of nuclear division until cytokinesis is completed.

Genes annotated directly (2):
- CHMP4C (charged multivesicular body protein 4C): involved in, IEA
- ZFYVE19 (zinc finger FYVE-type containing 19): involved in, IBA; IEA

Identifier: GO:0044878
Synonyms: mitotic cytokinesis checkpoint; signal transduction involved in mitotic cytokinesis checkpoint; signaling pathway involved in mitotic cytokinesis checkpoint; signalling cascade involved in mitotic cytokinesis checkpoint
Parent terms: is a mitotic cell cycle checkpoint signaling; is a negative regulation of G2/M transition of mitotic cell cycle
